Set: POLR1B
Species: Homo sapiens
Database: Harmonizome dataset NURSA Protein-Protein Interactions
Description: polymerase (RNA) I polypeptide B, 128kDa. Eukaryotic RNA polymerase I (pol I) is responsible for the transcription of ribosomal RNA (rRNA) genes and production of rRNA, the primary component of ribosomes. Pol I is a multisubunit enzyme composed of 6 to 14 polypeptides, depending on the species. Most of the mass of the pol I complex derives from the 2 largest subunits, Rpa1 and Rpa2 in yeast. POLR1B is homologous to Rpa2 (Seither and Grummt, 1996 [PubMed 8921381]).[supplied by OMIM, Mar 2008] (NCBI Entrez Gene Database, 84172)
Link: http://www.ncbi.nlm.nih.gov/gene/84172
Set type: interacting protein
Association: protein-protein associations by co-occurrence of proteins in complexes recovered using IP-MS
Measurement: protein complex by immuno-precipitation followed by mass spectrometry

Genes (2):
- RBP7 (retinol binding protein 7)
- DDX47 (DEAD-box helicase 47)
